microRNA: hsa-miR-519a-3p
Species: Homo sapiens
Database: DIANA-TarBase v9

Targets supported by HITS-CLIP (49):
- CSRNP3 (cysteine and serine rich nuclear protein 3)
- CTDSPL2 (CTD small phosphatase like 2)
- MBOAT2 (membrane bound glycerophospholipid O-acyltransferase 2)
- TMBIM6 (transmembrane BAX inhibitor motif containing 6)
- EFR3A (EFR3 homolog A)
- PPP3CA (protein phosphatase 3 catalytic subunit alpha)
- TTC39C (tetratricopeptide repeat domain 39C)
- PTPRT (protein tyrosine phosphatase receptor type T)
- RPL35A (ribosomal protein L35a)
- ATP1B2 (ATPase Na+/K+ transporting subunit beta 2)
- MORF4L2 (mortality factor 4 like 2)
- DTNBP1 (dystrobrevin binding protein 1)
- PTBP2 (polypyrimidine tract binding protein 2)
- KCNN2 (potassium calcium-activated channel subfamily N member 2)
- CAP1 (cyclase associated actin cytoskeleton regulatory protein 1)
- MAP4 (microtubule associated protein 4)
- FSTL1 (follistatin like 1)
- PLA2G4A (phospholipase A2 group IVA)
- CELF2 (CUGBP Elav-like family member 2)
- TRIP11 (thyroid hormone receptor interactor 11)
- RPL36A-HNRNPH2 (RPL36A-HNRNPH2 readthrough)
- SMCR8 (SMCR8-C9orf72 complex subunit)
- CDH2 (cadherin 2)
- SEMA6D (semaphorin 6D)
- SEMA3C (semaphorin 3C)
- TJP1 (tight junction protein 1)
- PPP4R2 (protein phosphatase 4 regulatory subunit 2)
- COG7 (component of oligomeric golgi complex 7)
- HNRNPH2 (heterogeneous nuclear ribonucleoprotein H2)
- MON2 (MON2 regulator of endosome-to-Golgi trafficking)
- FN1 (fibronectin 1)
- PAFAH1B3 (platelet activating factor acetylhydrolase 1b catalytic subunit 3)
- UBR5 (ubiquitin protein ligase E3 component n-recognin 5)
- SPATS2L (spermatogenesis associated serine rich 2 like)
- SLC38A1 (solute carrier family 38 member 1)
- CCNB1 (cyclin B1)
- JARID2 (jumonji and AT-rich interaction domain containing 2)
- DHX9 (DExH-box helicase 9)
- MBOAT7 (membrane bound acylglycerophosphatidylinositol O-acyltransferase MBOAT7)
- OSBPL1A (oxysterol binding protein like 1A)
- B4GALT2 (beta-1,4-galactosyltransferase 2)
- NFIX (nuclear factor I X)
- ABHD13 (abhydrolase domain containing 13)
- GALNT11 (polypeptide N-acetylgalactosaminyltransferase 11)
- VIM (vimentin)
- TRIP12 (thyroid hormone receptor interactor 12)
- SYNGAP1 (synaptic Ras GTPase activating protein 1)
- PURA (purine rich element binding protein A)
- SDC2 (syndecan 2)

Targets supported by HITS-CLIP, PAR-CLIP (2):
- TGFBR1 (transforming growth factor beta receptor 1)
- TNRC6B (trinucleotide repeat containing adaptor 6B)

Targets supported by Luciferase Reporter Assay (3):
- RB1 (RB transcriptional corepressor 1)
- DICER1 (dicer 1, ribonuclease III)
- YES1 (YES proto-oncogene 1, Src family tyrosine kinase)

Targets supported by Luciferase Reporter Assay, Western Blot, qPCR (4):
- PTEN (phosphatase and tensin homolog)
- AKT3 (AKT serine/threonine kinase 3)
- TIMP2 (TIMP metallopeptidase inhibitor 2)
- CDKN1A (cyclin dependent kinase inhibitor 1A)

Targets supported by PAR-CLIP (45):
- ACBD5 (acyl-CoA binding domain containing 5)
- ANKRD13C (ankyrin repeat domain 13C)
- BTBD7 (BTB domain containing 7)
- CFHR5 (complement factor H related 5)
- DDX5 (DEAD-box helicase 5)
- ELAVL2 (ELAV like RNA binding protein 2)
- ELL (elongation factor for RNA polymerase II)
- FAM241A (family with sequence similarity 241 member A)
- G3BP2 (G3BP stress granule assembly factor 2)
- GSK3B (glycogen synthase kinase 3 beta)
- HES1 (hes family bHLH transcription factor 1)
- HNRNPUL1 (heterogeneous nuclear ribonucleoprotein U like 1)
- IGF1R (insulin like growth factor 1 receptor)
- KCNG3 (potassium voltage-gated channel modifier subfamily G member 3)
- KDM2A (lysine demethylase 2A)
- LAPTM4A (lysosomal protein transmembrane 4 alpha)
- LDLR (low density lipoprotein receptor)
- MCM2 (minichromosome maintenance complex component 2)
- MED14 (mediator complex subunit 14)
- MYO10 (myosin X)
- NAP1L1 (nucleosome assembly protein 1 like 1)
- NDC1 (NDC1 transmembrane nucleoporin)
- NUP85 (nucleoporin 85)
- PANK1 (pantothenate kinase 1)
- PAXBP1 (PAX3 and PAX7 binding protein 1)
- PCBP1 (poly(rC) binding protein 1)
- PFAS (phosphoribosylformylglycinamidine synthase)
- PGAP1 (post-GPI attachment to proteins inositol deacylase 1)
- PGRMC2 (progesterone receptor membrane component 2)
- PIK3C2A (phosphatidylinositol-4-phosphate 3-kinase catalytic subunit type 2 alpha)
- PODXL (podocalyxin like)
- POLR1E (RNA polymerase I subunit E)
- PTPN14 (protein tyrosine phosphatase non-receptor type 14)
- RFX3 (regulatory factor X3)
- RND3 (Rho family GTPase 3)
- RNF11 (ring finger protein 11)
- SCYL2 (SCY1 like pseudokinase 2)
- STK38 (serine/threonine kinase 38)
- SUB1 (SUB1 regulator of transcription)
- TARS1 (threonyl-tRNA synthetase 1)
- TOB1 (transducer of ERBB2, 1)
- UBXN7 (UBX domain protein 7)
- USP12 (ubiquitin specific peptidase 12)
- USP32 (ubiquitin specific peptidase 32)
- USP9X (ubiquitin specific peptidase 9 X-linked)
